GO term: ossification
Species: Homo sapiens
Database: Gene Ontology annotations
Description: The formation of bone or of a bony substance, or the conversion of fibrous tissue or of cartilage into bone or a bony substance.
Identifier: GO:0001503
Synonyms: bone biosynthesis; bone formation; osteogenesis
Parent terms: is a multicellular organismal process
Child terms with annotated genes: osteoblast differentiation (112); bone mineralization (32); direct ossification (1); replacement ossification (12); ossification involved in bone maturation (13); ossification involved in bone remodeling (2)
Aspect: biological process
Evidence codes: IBA biological aspect of ancestor; IEA electronic annotation; IEP expression pattern; IGI genetic interaction; IMP mutant phenotype; ISS sequence or structural similarity; NAS non-traceable author statement; TAS traceable author statement

Genes annotated directly (26):
- ALOX15 (arachidonate 15-lipoxygenase): involved in, ISS
- ATP6V0A4 (ATPase H+ transporting V0 subunit a4): involved in, IMP PMID:10973252
- ATP6V1B1 (ATPase H+ transporting V1 subunit B1): involved in, IMP PMID:16433694
- CASR (calcium sensing receptor): involved in, TAS PMID:7874174; IEA
- CDH11 (cadherin 11): involved in, NAS PMID:8163513
- CLEC3B (C-type lectin domain family 3 member B): involved in, IEP PMID:7798325; IBA
- DHX36 (DEAH-box helicase 36): involved in, ISS; IEA
- DMP1 (dentin matrix acidic phosphoprotein 1): involved in, TAS PMID:8509401; IEA
- EGFR (epidermal growth factor receptor): involved in, NAS PMID:12925580
- EIF2AK3 (eukaryotic translation initiation factor 2 alpha kinase 3): involved in, IMP PMID:12086964
- EXT1 (exostosin glycosyltransferase 1): involved in, IMP PMID:7550340; IEA
- EXT2 (exostosin glycosyltransferase 2): involved in, IMP PMID:9326317
- FZD9 (frizzled class receptor 9): involved in, ISS; IEA
- GDF2 (growth differentiation factor 2): involved in, TAS PMID:20406889; IEA
- GPLD1 (glycosylphosphatidylinositol specific phospholipase D1): involved in, ISS
- MESD (mesoderm development LRP chaperone): involved in, IMP PMID:31564437
- MGP (matrix Gla protein): involved in, TAS PMID:9916809
- MINPP1 (multiple inositol-polyphosphate phosphatase 1): involved in, NAS PMID:9923613
- OSTF1 (osteoclast stimulating factor 1): involved in, TAS PMID:10092216
- PAM16 (presequence translocase associated motor 16): involved in, IMP PMID:24786642
- RUNX2 (RUNX family transcription factor 2): involved in, TAS PMID:12217689; TAS PMID:9182764; IBA
- SMAD1 (SMAD family member 1): involved in, IGI with RNAcentral:URS0000446722_9606 (occurs in aortic smooth muscle cell) PMID:25012146
- SOST (sclerostin): involved in, IBA; IEA
- STATH (statherin): involved in, TAS PMID:1313424
- TMCO1 (transmembrane and coiled-coil domains 1): involved in, ISS; IEA
- TWIST1 (twist family bHLH transcription factor 1): involved in, TAS PMID:11001584

Genes annotated directly: involved in, IBA (5):
CLEC11A, CLEC3A, RUNX1, RUNX3, TNFRSF11A

Genes annotated directly: involved in, IEA (16):
- ADAMTS12 (ADAM metallopeptidase with thrombospondin type 1 motif 12)
- ADAMTS7 (ADAM metallopeptidase with thrombospondin type 1 motif 7)
- BGLAP (bone gamma-carboxyglutamate protein)
- BMP6 (bone morphogenetic protein 6)
- COL1A1 (collagen type I alpha 1 chain)
- COL2A1 (collagen type II alpha 1 chain)
- FGFR3 (fibroblast growth factor receptor 3)
- IBSP (integrin binding sialoprotein)
- MMP14 (matrix metallopeptidase 14)
- SLC34A1 (solute carrier family 34 member 1)
- SMAD5 (SMAD family member 5)
- SOX9 (SRY-box transcription factor 9)
- SPP1 (secreted phosphoprotein 1)
- STC1 (stanniocalcin 1)
- SUN1 (Sad1 and UNC84 domain containing 1)
- TMEM119 (transmembrane protein 119)

Further genes annotated to more specific terms (138):
ACHE, ACVR1, ACVR2A, AKT1, ALPL, ALYREF, AMELX, ANKH, ASPN, ATF4, ATP5F1B, BCAP29, BMP2, BMP3, BMP4, BMP7, BMPR1A, BMPR1B, BMPR2, CAT, CCDC154, CCDC47, CCL3, CCN2, CCN4,
CER1, CLEC5A, CLTC, COL13A1, COL6A1, CREB3L1, CTNNB1, CYP24A1, CYP27B1, DDX21, DHX9, DLX5, DNAJC13, EBP, ENPP1, EPHA2, FASN, FBL, FBXL15, FGFR2, FHL2, FIGNL1, FOXC1, GABBR1, GDF10,
GDF5, GIT1, GLI1, GLI2, GTPBP4, HNRNPC, HNRNPU, HSD17B4, HSPE1, IARS1, IFITM5, IGF1, IGF2, IGFBP2, IGFBP3, IGFBP5, INPPL1, ITGA11, KCNQ1OT1, LEF1, LEP, LGR4, LIMD1, MAP2K6, MAP3K7,
MAPK11, MEF2C, MEN1, MIR346, MMP13, MRC2, MSX2, MT-RNR1, MYBBP1A, MYOC, NF1, NOG, NPR2, NR1I3, PANX3, PENK, PHB1, PHOSPHO1, PLXNB1, PRICKLE1, PSMC2, PTH, PTHLH, PTN, PTPRB,
RBMX, RDH14, RHOA, RPS15, RRAS2, RRBP1, RSL1D1, RYR1, SBDS, SCX, SEMA4D, SEMA7A, SFRP1, SH3PXD2B, SIRT7, SLC24A3, SMAD3, SMAD4, SMAD9, SNAI1, SNAI2, SND1, SNRNP200, SOX2, SOX8,
SP7, SYNCRIP, TMT1A, TNC, TNN, TPM4, TUFT1, UFL1, VCAN, XYLT1, ZBTB16, ZBTB40, ZNF25
